Set: dorso-rectal ganglion(WBbt:0005212)
Species: Caenorhabditis elegans
Database: WormEnrichr library Anatomic Associations WormBase 2018
Set type: genes associated with an anatomical structure

Genes (9):
- sta-1 (Signal transducer and activator of transcription 1)
- nhx-5 (Sodium/hydrogen exchanger)
- sel-2 (Putative neurobeachin homolog)
- gly-12 (Alpha-1,3-mannosyl-glycoprotein 2-beta-N-acetylglucosaminyltransferase)
- unc-77 (Sodium leak channel NALCN)
- clh-2 (Chloride channel protein)
- gly-13 (Putative alpha-1,3-mannosyl-glycoprotein 2-beta-N-acetylglucosaminyltransferase)
- acy-1 (adenylate cyclase)
- unc-69 (Short coiled-coil protein;Short coiled-coil protein homolog)
